Disease: sitosterolemia 2
Species: Xenopus laevis
Database: Alliance of Genome Resources disease annotations
Description: A sitosterolemia that has material basis in homozygous or compound heterozygous mutation in the ABCG5 gene on chromosome 2p21.
Identifier: DOID:0060983
Synonyms: ABCG5-related condition; STSL2
Parent terms: is a sitosterolemia
Evidence codes: IEA electronic annotation

Associated genes (1):
- abcg5.S (ATP binding cassette subfamily G member 5 S homeolog): implicated via orthology, IEA based on ABCG5 (Hsa)
